Compounds and their targets, DGIdb
Organism: Homo sapiens

GNF-PF-3438: GMNN (DTC)
OCTRIZOLE: GMNN (DTC)
BROMOCICLEN: GMNN (DTC)
HALETHAZOLE: GMNN (DTC)
SANTIN: GMNN (DTC)
TCMDC-124576: GMNN (DTC)
TCMDC-124409: GMNN (DTC)
GNF-PF-1938: GMNN (DTC)
SULBENTINE: GMNN (DTC)
EPOXYCYTOCHALASIN H: GMNN (DTC)
FLAZALONE: GMNN (DTC)
GNF-PF-4276: GMNN (DTC)
TCMDC-123811: GMNN (DTC)
OXIBENDAZOLE: GMNN (DTC)
TCMDC-124468: GMNN (DTC)
GLYCYROL: GMNN (DTC)
GNF-PF-5058: GMNN (DTC)
VIDARABINE: GMNN (DTC); ADORA2B (TTD)
DNDI1417411: GMNN (DTC); AGTR1 (DTC); TARDBP (DTC)
GNF-PF-1509: GMNN (DTC); ALDH1A1 (DTC); HTT (DTC)
BROQUINALDOL: GMNN (DTC); AR (DTC)
SEW-03621: GMNN (DTC); ATAD5 (DTC); PLK1 (DTC)
BERGAPTOL: GMNN (DTC); CYP3A4 (DTC); HPGD (DTC)
EFAROXAN: GMNN (DTC); DRD1 (DTC); AR (DTC)
GNF-PF-4516: GMNN (DTC); EHMT2 (DTC); SMAD3 (DTC)
4-(7-METHYLOCTYL)PHENOL: GMNN (DTC); ESR1 (DTC)
(R)-EDELFOSINE: GMNN (DTC); EYA2 (DTC)
ACRIDONE: GMNN (DTC); GAA (DTC)
GNF-PF-5037: GMNN (DTC); GAA (DTC)
CLANFENUR: GMNN (DTC); GLP1R (DTC)
SJ000117462: GMNN (DTC); GLP1R (DTC)
DIACYLGLYCEROL KINASE INHIBITOR II: GMNN (DTC); HIF1A (DTC)
TCMDC-124570: GMNN (DTC); HSD17B10 (DTC)
NSC-1010: GMNN (DTC); HSP90AA1 (DTC)
GNF-PF-3543: GMNN (DTC); IDH1 (DTC)
TDR77582: GMNN (DTC); IDH1 (DTC)
GLYASPERIN D: GMNN (DTC); KDM4A (DTC)
DNDI1417519: GMNN (DTC); MAPT (DTC)
CIS(Z)-FLUPENTIXOL DIHYDROCHLORIDE: GMNN (DTC); MPHOSPH8 (DTC)
TCMDC-123457: GMNN (DTC); NFE2L2 (DTC)
